Gene set: NEK8
Species: Homo sapiens
Database: Harmonizome dataset KEA Substrates of Kinases
Description: NIMA-related kinase 8. This gene encodes a member of the serine/threionine protein kinase family related to NIMA (never in mitosis, gene A) of Aspergillus nidulans. The encoded protein may play a role in cell cycle progression from G2 to M phase. Mutations in the related mouse gene are associated with a disease phenotype that closely parallels the juvenile autosomal recessive form of polycystic kidney disease in humans. [provided by RefSeq, Jul 2008] (NCBI Entrez Gene Database, 284086)
Link: http://www.ncbi.nlm.nih.gov/gene/284086
Set type: kinase
Association: substrate-kinase associations from low-throughput or high-throughput phosphoproteomics data
Measurement: association by data aggregation

Genes (1):
- NEK8 (NIMA related kinase 8)
